Abnormal Cauda Epididymis Morphology MP:0002662
Mus musculus, Enrichr library MGI Mammalian Phenotype Level 4 2024

Set type: genes associated with a phenotype
Resource: http://www.informatics.jax.org/

Genes (25):
Iqcg Lancl1 Baz1a Ash1l Orai1 Cfap43 Paip2 Spag17 Lztfl1 Cfap157 Gkap1 Ptp4a2 Slc4a2 Spata6 Agbl5 Rfx2 Lhcgr Adgrg2 Ahr Kpna6 Cfap44 Kmt2e Fhl5 Pltp Tusc2
